Phenotype: vegetative growth: decreased rate (acetic acid | furfural | phenol)
Species: Saccharomyces cerevisiae S288C
Database: Saccharomyces Genome Database phenotype annotations
Parent terms: is a vegetative growth: decreased rate

Genes whose perturbation gives this phenotype (4):
- ALT1 (alanine transaminase ALT1): null, classical genetics PMID:23421908
- GDH1 (glutamate dehydrogenase (NADP(+)) GDH1): null, classical genetics PMID:23421908
- GPD1 (glycerol-3-phosphate dehydrogenase (NAD(+)) GPD1): null, classical genetics PMID:23421908
- UGA1 (4-aminobutyrate transaminase): null, classical genetics PMID:23421908
